Organism: Homo sapiens
Source: Probes & Drugs

Targets (4):
- F13A1 (coagulation factor XIII A chain): covalent; biochemical pActivity 6.46
- TGM1 (transglutaminase 1): biochemical pActivity 5.39
- TGM2 (transglutaminase 2): covalent; biochemical pActivity 6.46
- TGM3 (transglutaminase 3): covalent; biochemical pActivity 4.15

Compound: PD139635
